Organism: Gallus gallus
Source: Gene Ontology annotations
Aspect: cellular component
Evidence codes: IBA biological aspect of ancestor

Genes annotated directly (1):
- WDR34 (WD repeat domain 34): is active in, IBA

Further genes annotated to more specific terms (132):
A0A8V0YC42 A0A8V0YN14 AMBRA1 ARL13B ARMC4 ATG14 ATG7 BBS7 BRWD1 CCDC103 CCDC146 CCDC173L CCDC39 CCDC40 CCDC63 CCDC65 CCDC66 CCDC96 CCSAP CENPF CEP162 CFAP107 CFAP126 CFAP144 CFAP161
CFAP20 CFAP206 CFAP221 CFAP263 CFAP300 CFAP36 CFAP43 CFAP44 CFAP45 CFAP61 CFAP65 CFAP68 CFAP77 CIMIP2C DCDC2 DNAAF1 DNAH1 DNAH10 DNAH12 DNAH17 DNAH3 DNAH5 DNAH5L DNAH7 DNAH8
DNAH9 DNAI1 DNAI2 DNAI7 DNAJB13 DNAL1 DNALI1 DRC1 DRC3 DUSP3 DYDC2 DYNC1I2 DYNC2H1 DYNC2LI1 EFHB EFHC1 EFHC2 ENKUR GAS8 GLI1 GLI3 HYDIN IFT140 IFT172 IFT57
IFT70A IFT80 INPP5E IQUB KIF19 KIF9 LCA5 LCA5L LOC107049033 LOC107052453 LRRIQ1 MAATS1 MAFIP MNS1 NEK8 NME5 NME7 NME8 PIERCE1 PIK3R4 PRKAR1A PRKAR2A PTTG2 RIBC2 RP1
RPGRIP1L RSPH1 RSPH10B RSPH14 SAXO2 SEPTIN2 SEPTIN7 SEPTIN9 SPACA9 SPAG16 SPAG17 SPAG6 SPAG8 SPATA4 SPATA7 SPMIP6 TCTEX1D2 TCTEX1D4 TEKT1 TEKT2 TEKT3 TEKT5 TENT5C TRAF3IP1 TTC21B
TTC25 TUBB4B WDPCP WDR11 WDR35 WDR63 WDR78

GO term: ciliary plasm
All of the contents of a cilium, excluding the plasma membrane surrounding the cilium.
Identifier: GO:0097014
Synonyms: cilium plasm
Parent terms: is a cytoplasm; part of cilium
Child terms with annotated genes: axoneme (133)
